Disease: primary ciliary dyskinesia 24
Species: Danio rerio
Database: Alliance of Genome Resources disease annotations
Description: A primary ciliary dyskinesia that is characterized by autosomal recessive inheritance with sinopulmonary infection and subfertility and has material basis in homozygous or compound heterozygous mutation in the RSPH1 gene on chromosome 21q22.
Identifier: DOID:0110628
Synonyms: CILD24; CILIARY DYSKINESIA, PRIMARY, 24, WITHOUT SITUS INVERSUS; RSPH1-RELATED CONDITION
Parent terms: is a primary ciliary dyskinesia
Evidence codes: IEA electronic annotation

Associated genes (1):
- rsph1 (radial spoke head component 1): implicated via orthology, IEA based on RSPH1 (Hsa)
